# ocular hypertension

Organism: Homo sapiens
Source: Rat Genome Database disease ontology annotations
Evidence codes: EXP inferred from experiment; IAGP association of genotype and phenotype; IDA direct assay; IEP expression pattern; IMP mutant phenotype; ISO sequence orthology

An eye disease that is characterized by elevated intraocular pressure in the absence of optic nerve damage or visual field loss.

Genes annotated directly (25):
- ACSM3 (acyl-CoA synthetase medium chain family member 3): ISO PMID:17102796
- APOA1 (apolipoprotein A1): ISO PMID:18626730
- AQP4 (aquaporin 4): ISO PMID:22943863
- BCL2L1 (BCL2 like 1): ISO PMID:17640403
- BMP4 (bone morphogenetic protein 4): ISO PMID:11722794
- C1QB (complement C1q B chain): IEP PMID:16677633
- C3 (complement C3): IEP PMID:16677633
- CDKN1A (cyclin dependent kinase inhibitor 1A): IDA PMID:14985792
- COL1A1 (collagen type I alpha 1 chain): ISO PMID:19797236
- CRYAA (crystallin alpha A): ISO PMID:18626730
- CRYBA1 (crystallin beta A1): ISO PMID:17102796
- DDIT3 (DNA damage inducible transcript 3): EXP from CTD PMID:24691439
- FAS (Fas cell surface death receptor): ISO PMID:17045251
- GLI1 (GLI family zinc finger 1): ISO PMID:20071678
- MMP1 (matrix metallopeptidase 1): EXP from CTD PMID:20089869 | treatment, IMP PMID:20089869
- MMP2 (matrix metallopeptidase 2): ISO PMID:19575923
- MMP9 (matrix metallopeptidase 9): ISO PMID:19575923
- MYOC (myocilin): IAGP PMID:20107173; ISO PMID:17102796; ISO PMID:23322580 | treatment, ISO PMID:23322580
- NR3C1 (nuclear receptor subfamily 3 group C member 1): EXP from CTD PMID:17563720
- OPA1 (OPA1 mitochondrial dynamin like GTPase): ISO PMID:21220562
- SH3PXD2B (SH3 and PX domains 2B): EXP from CTD PMID:28719234
- SHH (sonic hedgehog signaling molecule): ISO PMID:20071678
- SMO (smoothened, frizzled class receptor): ISO PMID:20071678
- SOD1 (superoxide dismutase 1): ISO PMID:18626730
- TPI1 (triosephosphate isomerase 1): ISO PMID:18626730

Further genes annotated to more specific terms (177):
NF1, IFIH1, LAMB2, PRSS56, TLR4, CYP1B1, IDS, GLIS3, CDK13, PON1, VEGFA, TMCO1, HEPH, RBMS3, VLDLR, PAX6, SNCG, NOS3, HLA-DRB1, IFT140, CRP, CCR5, NGF, CARD10, SELENBP1,
DDX3X, GPNMB, COL4A1, IL2, TXN, GUCY1A1, FNDC3B, LINGO1, BAX, EEF2, BEX3, FAT4, RFTN1, HGF, COL6A3, CAT, KCNA1, TGFB2, NEFH, ATXN2, TXNIP, NTRK1, ID1, EPOR, TP53,
CNTF, TFAP2B, MTHFR, OPTN, ADRB2, SERPINE1, ADIPOQ, PTGS2, SBF2, ACE2, NHS, HLA-DQB1, FASTKD1, GEM, PTGS1, GSTM1, LOXL1, EPO, LGR4, COL18A1, METTL23, THBS1, GMDS, APOC3, AFAP1,
MIR145, XYLT2, PTCH1, MYRF, FBN1, AGO2, IL10, ZEB1, CREBBP, MYLK, FOXC1, TBK1, CCND2, HNF4A, FERMT2, TXNRD2, NTF4, PRPS1, CACNA1A, NGFR, SQSTM1, SLC1A1, MEIS2, BAD, ASB10,
ATF2, CDKN2A, GSTT1, TBCE, PTPN11, FOXD3, ADAMTS10, TEK, TDRD7, CHD7, PITX2, SLC1A3, BPTF, ADAMTS17, WDR36, JUN, BECN1, EFEMP1, MAP1LC3A, ESR2, ELN, NTRK2, PBX1, LYST, APOA4,
PLEKHA7, ANXA3, AGPAT1, APOE, CAV2, CDKN2B, KDR, SLC19A2, POMP, KCNQ2, BCL2, TYR, ARHGEF12, COL11A1, FLT1, GLUL, KLHL7, MAS1, TAP1, EPDR1, TLCD5, TRPM3, CAV1, NMNAT3, CHAT,
EDN1, TNF, BDNF, BCOR, IL6, FREM2, NTM, OGG1, MBL2, GNAQ, MUC5AC, HDAC1, ARID1B, ACVR1, SOD2, CDKN2B-AS1, CDKN1B, LTBP2, HSPD1, STRA6, MIR200C, ADRB1, CLU, CFH, SLC4A4,
ANAPC2, CX3CR1

Identifier: DOID:9282
Synonyms: ocular hypertensions; Suspect Glaucoma; suspect glaucomas
Parent terms: is a eye disease
Child terms with annotated genes: glaucoma (186)
